C12orf54 (Homo sapiens): relations recorded in MSigDB transcription factor motif sets

C12orf54 has its expression controlled by FOXJ2; TAL1; TCF4.